Organism: Homo sapiens
Source: Enrichr library Rummagene signatures
Set type: gene sets mined from supplementary tables of open-access papers
Resource: https://rummagene.com/

Labelled up (246):
BCL11A, RAB8B, CRKL, CREB5, LAMC1, NPR3, DROSHA, SGCE, PEG10, TMEM38A, ZNF358, HDGF, GMDS, ALX3, IGSF10, KIF1B, TNKS, ARID5B, SH3KBP1, CAMK2A, CCND2, KIF23, TGFBI, SMC2, AKT2,
SMARCA2, R3HDM1, LIN9, GID4, USP11, LAPTM5, ZNF334, ARMC9, B4GALT5, EPHA4, MYDGF, LNPEP, FABP7, EXTL3, EWSR1, MAP1B, EBF1, BCL11B, ZNF286B, SCAF4, LIMCH1, KLF14, PTK2, EDRF1, MCM10,
CTNNA2, RPS6KA3, GLIPR2, RASGRP3, TRIB2, SUPT16H, ADPRH, INTS8, FANCG, MNDA, HIF3A, ST6GALNAC5, DNMT3A, SOX11, MCM3, TTC9C, NFAT5, GJC1, HDAC2, C1QB, GRB10, BPTF, ARHGEF11, ZBED3, PTPRD,
ZEB2, AFF2, AKT3, RNF24, PJA1, CD38, NDC80, HDLBP, ZNF286A, SOS1, SP5, KNL1, HBE1, CLCN5, DHX38, TMEFF1, KPNA4, FGF7, ASCC3, GARRE1, CSNK2A1, ELAVL2, LIMK1, SYNCRIP, CENPF,
DNER, TMSB10, CORO1A, TTC21B, STMN4, B3GNT5, MSANTD3-TMEFF1, RAD51AP1, UTRN, SH3GL3, CDV3, NFIB, DPYSL2, PDE8A, ALAS2, NUP188, LBH, NARF, CPA2, RLF, SUV39H2, SINHCAF, GNG2, GPC2, KCNE3,
SLC16A13, KIF22, TCF7L2, PFN2, KIF20A, DKK1, PGM2L1, TRAM2, DNM1L, PCDH17, TUBB3, TMOD1, ADAM19, GNGT2, TRIP13, EMX2, TM6SF1, QKI, NCAM1, NASP, TGFBR1, SART3, CENPE, LOXL2, PEG3,
PYHIN1, CORO1C, TMEM100, DNM2, PAQR8, GBF1, FLI1, SMC4, CD40, BAK1, DMRT2, JMJD4, AMOT, BAZ1B, KIF11, GNB4, PDGFRA, EIF4EBP2, HSPA14, CDC25C, LSS, ASB7, CDON, CRABP1, DLK1,
TPX2, CCDC28B, FSCN1, PRRC2A, PTDSS1, SRD5A2, SNN, PLAGL1, CD247, BRD4, TAF2, DPYSL4, NGFR, PPP3R1, TYROBP, PRR11, TAF15, NRP2, CCNY, SETDB1, ABCA1, FOXO3, UBTF, WDR33, RAB6B,
SMARCC1, SEMA3A, NF2, HAPLN1, GIMAP4, ZNF292, CDCA2, ZNF618, ZNF518B, CDKN1C, INTS5, MEF2A, SHOX2, PROX1, CHST2, SACS, ATL3, UCHL1, RAB23, TRIM59, GGTA1, ENAH, ACD, GINS2, SF3A3,
CSNK2A3, MYH3, HMMR, ASPM, TWIST2, GREM1, KLF12, EIF4G1, AURKA, PCBP3, MOB1A, DGCR8, MRC2, SMG6, APCDD1, PITX2, SCD, SETX, ERG, IGF2BP3, RLIM

Gene list: PMC3672751-bcr3403-S15.XLS-up In 2 datasets-Genes Upregulated In Basal Tumours In At Least 2 Datasets
Study: PMC3672751
